# ray ectopic WBPhenotype:0000495

Organism: Caenorhabditis elegans
Source: WormEnrichr library Phenotypes WormBase 2018
Set type: genes associated with a phenotype

Genes (10):
- F29B9.5 (Thioredoxin domain-containing protein)
- nhr-25 (Nuclear hormone receptor family member nhr-25)
- oac-48 (Acyl_transf_3 domain-containing protein)
- pal-1 (Homeobox protein pal-1)
- pry-1 (Axin-like protein pry-1)
- rax-5
- sor-1 (Sop-2-related protein 1)
- tlp-1 (Zinc finger protein tlp-1)
- uba-2 (SUMO-activating enzyme subunit uba-2)
- ubc-9 (SUMO-conjugating enzyme UBC9)
